# Hyperlipoproteinemia Type III

Organism: Homo sapiens
Source: miEAA, HMDD precursor

microRNAs (2):
- hsa-mir-33a
- hsa-mir-33b
